Organism: Mus musculus
Source: miEAA, miRTarBase mature

microRNAs (1):
mmu-miR-137-3p

microRNA set: Nr1i3
